long QT syndrome
Homo sapiens, Alliance of Genome Resources disease annotations

An autosomal genetic disease that is characterized by delayed repolarization of the heart following a heartbeat increases the risk of episodes of torsade de pointes (TDP, a form of irregular heartbeat that originates from the ventricles).

Identifier: DOID:2843
Synonyms: long Q-T syndrome; LQT; PROLONGED QT INTERVAL
Parent terms: is a intrinsic cardiomyopathy; is a congenital heart disease; is a syndrome; is a Cardiac Arrhythmias
Child terms with annotated genes: Andersen-Tawil syndrome (1); Timothy syndrome (4); long QT syndrome 16 (1); long QT syndrome 1 (1); long QT syndrome 2 (3); long QT syndrome 3 (1); long QT syndrome 5 (1); long QT syndrome 6 (1); long QT syndrome 8 (1); long QT syndrome 9 (1); long QT syndrome 10 (1); long QT syndrome 11 (1); long QT syndrome 12 (1); long QT syndrome 13 (1); long QT syndrome 14 (1); long QT syndrome 15 (1); Jervell-Lange Nielsen syndrome (2)
Evidence codes: IAGP association of genotype and phenotype; IEA electronic annotation

Associated genes (15):
- KCNH6 (potassium voltage-gated channel subfamily H member 6): implicated via orthology, IEA based on kcnh6a (Dre), unc-103 (Cel)
- KCNH2 (potassium voltage-gated channel subfamily H member 2): implicated, IAGP PMID:15840476 | implicated via orthology, IEA based on unc-103 (Cel)
- KCNH7 (potassium voltage-gated channel subfamily H member 7): implicated via orthology, IEA based on unc-103 (Cel)
- SNTA1 (syntrophin alpha 1): implicated, IAGP PMID:19684871
- KCNQ4 (potassium voltage-gated channel subfamily Q member 4): implicated via orthology, IEA based on KCNQ (Dme), kqt-1 (Cel)
- ANK2 (ankyrin 2): implicated, IAGP PMID:12571597
- ARHGAP36 (Rho GTPase activating protein 36): implicated via orthology, IEA based on rga-6 (Cel)
- ARHGAP6 (Rho GTPase activating protein 6): implicated via orthology, IEA based on rga-6 (Cel)
- KCNQ1 (potassium voltage-gated channel subfamily Q member 1): implicated, IAGP PMID:15840476; IAGP PMID:9312006; IAGP PMID:22199116 | implicated via orthology, IEA based on Kcnq1 (Rno), kqt-3 (Cel)
- SCN5A (sodium voltage-gated channel alpha subunit 5): implicated, IAGP PMID:15840476
- KCNQ5 (potassium voltage-gated channel subfamily Q member 5): implicated via orthology, IEA based on KCNQ (Dme), kqt-1 (Cel)
- KCNE2 (potassium voltage-gated channel subfamily E regulatory subunit 2): implicated, IAGP PMID:15840476
- KCNQ2 (potassium voltage-gated channel subfamily Q member 2): implicated via orthology, IEA based on KCNQ (Dme), kqt-1 (Cel)
- KCNE1 (potassium voltage-gated channel subfamily E regulatory subunit 1): implicated, IAGP PMID:19695459; IAGP PMID:15840476; IAGP PMID:9445165
- KCNQ3 (potassium voltage-gated channel subfamily Q member 3): implicated via orthology, IEA based on KCNQ (Dme), kqt-1 (Cel)

Further genes annotated to more specific terms (13):
KCNJ2 CACNA1D CACNA1S ALG10B CACNA1F CALM1 CAV3 CACNA1C AKAP9 CALM2 KCNJ5 SCN4B CALM3
